endoplasmic reticulum unfolded protein response
Xenopus tropicalis, Gene Ontology annotations

The series of molecular signals generated as a consequence of the presence of unfolded proteins in the endoplasmic reticulum (ER) or other ER-related stress; results in changes in the regulation of transcription and translation.

Identifier: GO:0030968
Synonyms: ER unfolded protein response; erUPR
Parent terms: is a response to endoplasmic reticulum stress; is a intracellular signal transduction; part of cellular response to unfolded protein
Child terms with annotated genes: IRE1-mediated unfolded protein response (3); PERK-mediated unfolded protein response (1)
Aspect: biological process
Evidence codes: IBA biological aspect of ancestor; IEA electronic annotation; ISS sequence or structural similarity

Genes annotated directly (1):
- vapb (VAMP (vesicle-associated membrane protein)-associated protein B and C): acts upstream of or within, ISS

Genes annotated directly: acts upstream of or within, IEA (5):
- erlec1 (endoplasmic reticulum lectin 1)
- ern1 (endoplasmic reticulum to nucleus signaling 1)
- ern2 (endoplasmic reticulum to nucleus signaling 2)
- os9 (osteosarcoma amplified 9, endoplasmic reticulum lectin)
- xbp1 (X-box binding protein 1)

Genes annotated directly: involved in, IBA (20):
amfr, atf6, atf6b, cdk5rap3, derl1, derl2, edem2, edem3, herpud1, hspa5, parp16, parp6, parp8, selenos, serp1, tbl2, tmbim4, tmtc4, wfs1, yod1

Further genes annotated to more specific terms (2):
- dnajc10 (DnaJ heat shock protein family (Hsp40) member C10)
- eif2s1 (eukaryotic translation initiation factor 2 subunit alpha)
